glycosyltransferase activity
Rattus norvegicus, Gene Ontology annotations

Catalysis of the transfer of a glycosyl group from one compound (donor) to another (acceptor).

Identifier: GO:0016757
Synonyms: transferase activity, transferring glycosyl groups; transglycosidase activity; transglycosylase activity
Parent terms: is a transferase activity
Child terms with annotated genes: UDP-glycosyltransferase activity (151); sialyltransferase activity (21); hexosyltransferase activity (195); pentosyltransferase activity (53)
Aspect: molecular function
Evidence codes: IBA biological aspect of ancestor; IDA direct assay; IEA electronic annotation; ISO sequence orthology; ISS sequence or structural similarity

Genes annotated directly (6):
- A3galt2 (alpha 1,3-galactosyltransferase 2): enables, IDA PMID:10854427; IBA
- Fut8 (fucosyltransferase 8): enables, ISO
- Mgat3 (beta-1,4-mannosyl-glycoprotein 4-beta-N-acetylglucosaminyltransferase): enables, IBA; ISO
- Mgat4a (alpha-1,3-mannosyl-glycoprotein 4-beta-N-acetylglucosaminyltransferase A): enables, ISO
- Mgat5 (alpha-1,6-mannosylglycoprotein 6-beta-N-acetylglucosaminyltransferase): enables, ISO
- Pgap4 (post-GPI attachment to proteins GalNAc transferase 4): enables, IEA; ISS; IBA; ISO

Genes annotated directly: enables, IEA (52):
- Gcnt7 (glucosaminyl (N-acetyl) transferase family member 7)
- Alg9 (ALG9, alpha-1,2-mannosyltransferase)
- Parp14 (poly (ADP-ribose) polymerase family, member 14)
- Pomgnt2 (protein O-linked mannose N-acetylglucosaminyltransferase 2 (beta 1,4-))
- Xxylt1 (xyloside xylosyltransferase 1)
- Glt8d2 (glycosyltransferase 8 domain containing 2)
- Xylt2 (xylosyltransferase 2)
- Pigb (phosphatidylinositol glycan anchor biosynthesis, class B)
- Parp2 (poly (ADP-ribose) polymerase 2)
- B4galt7 (beta-1,4-galactosyltransferase 7)
- Eogt (EGF domain specific O-linked N-acetylglucosamine transferase)
- Alg2 (ALG2, alpha-1,3/1,6-mannosyltransferase)
- Lfng (LFNG O-fucosylpeptide 3-beta-N-acetylglucosaminyltransferase)
- Ogt (O-linked N-acetylglucosamine (GlcNAc) transferase)
- Gxylt2 (glucoside xylosyltransferase 2)
- Glt8d1 (glycosyltransferase 8 domain containing 1)
- Parp11 (poly (ADP-ribose) polymerase family, member 11)
- C1galt1 (core 1 synthase, glycoprotein-N-acetylgalactosamine 3-beta-galactosyltransferase, 1)
- Glt1d1 (glycosyltransferase 1 domain containing 1)
- Gxylt1 (glucoside xylosyltransferase 1)
- B4galt4 (beta-1,4-galactosyltransferase 4)
- Tnks2 (tankyrase 2)
- Parp8 (poly (ADP-ribose) polymerase family, member 8)
- Tnks (tankyrase)
- Qtman (queuosine-tRNA mannosyltransferase)
- Alg11 (ALG11, alpha-1,2-mannosyltransferase)
- B4galt6 (beta-1,4-galactosyltransferase 6)
- Parp6 (poly (ADP-ribose) polymerase family, member 6)
- B4galt3 (beta-1,4-galactosyltransferase 3)
- Extl2 (exostosin-like glycosyltransferase 2)
- Tymp (thymidine phosphorylase)
- Gcnt4 (glucosaminyl (N-acetyl) transferase 4)
- Parp4 (poly (ADP-ribose) polymerase family, member 4)
- Parp10 (poly (ADP-ribose) polymerase family, member 10)
- Rfng (RFNG O-fucosylpeptide 3-beta-N-acetylglucosaminyltransferase)
- Pigz (phosphatidylinositol glycan anchor biosynthesis, class Z)
- Extl1 (exostosin-like glycosyltransferase 1)
- Mfng (MFNG O-fucosylpeptide 3-beta-N-acetylglucosaminyltransferase)
- Parp9 (poly (ADP-ribose) polymerase family, member 9)
- Ugcg (UDP-glucose ceramide glucosyltransferase)
- Gcnt2 (glucosaminyl (N-acetyl) transferase 2)
- Piga (phosphatidylinositol glycan anchor biosynthesis, class A)
- B4galt5 (beta-1,4-galactosyltransferase 5)
- Gyg1 (glycogenin 1)
- Parp3 (poly (ADP-ribose) polymerase family, member 3)
- Xylt1 (xylosyltransferase 1)
- B4galt2 (beta-1,4-galactosyltransferase 2)
- Tiparp (TCDD-inducible poly(ADP-ribose) polymerase)
- Gcnt1 (glucosaminyl (N-acetyl) transferase 1)
- Gcnt3 (glucosaminyl (N-acetyl) transferase 3, mucin type)
- Parp12 (poly (ADP-ribose) polymerase family, member 12)
- Alg12 (ALG12, alpha-1,6-mannosyltransferase)

Genes annotated directly: enables, IEA; ISO (9):
- B3glct (beta 3-glucosyltransferase)
- Chpf (chondroitin polymerizing factor)
- Chsy1 (chondroitin sulfate synthase 1)
- Ext1 (exostosin glycosyltransferase 1)
- Ext2 (exostosin glycosyltransferase 2)
- Extl3 (exostosin-like glycosyltransferase 3)
- Large1 (LARGE xylosyl- and glucuronyltransferase 1)
- Large2 (LARGE xylosyl- and glucuronyltransferase 2)
- Mgat4b (alpha-1,3-mannosyl-glycoprotein 4-beta-N-acetylglucosaminyltransferase B)

Genes annotated directly: enables, IBA (7):
Glt6d3, B3gnt5, Glt6d2, Glt6d1, B3galt9, B3galt4, Ggta1

Shown not to apply (1):
- Galntl5 (polypeptide N-acetylgalactosaminyltransferase-like 5): enables, ISO

Further genes annotated to more specific terms (190):
Qtgal Ugt2a1 St6galnac2 Agl Art5 Pofut1 B3galt2 ENSRNOG00000069701 Ugt1a3 Ugt2a3 Alg10 Galnt17 Chsy3 Uggt2 Pygb Pnp Mgat4d Lalba B3gnt6 Gys2 Ugt2b1 Galnt16 St6galnac6 B3galt5 Umps
B3galnt2 St3gal2 LOC134478834 St6galnac4 Mgat2 Colgalt1 Parp16 Poglut1 Galnt13 Galnt14 Mgat5b Nampt Sirt6 Art4 Ugt2b35 Art2b Qtrt2 Aprt Ugt1a7c Galntl6 Gbe1 Ugt1a5 Mgat4f Lacc1 Fut7
Galnt9 Ugt2b15 B4galnt1 Ugt8 Epm2a B3gnt8 St3gal1 Stt3b B3galt1 St8sia4 B4galt1 Pigm St3gal4 Ppat Upp1 Has1 Wdfy3 Hexb Galnt1 Alg8 St6galnac3 Abo2 B3galt6 Sec1 Galnt5
Dpy19l3 Pomgnt1 Galnt12 B3gat1 B3galnt1 Fut1 Ugt1a9 Dpy19l1 Mgat4e Poglut3 B3gnt3 Tmtc4 Galnt2 Pygl Csgalnact2 Has3 B3gat2 Uggt1 Ugt2b37 St3gal6 Qtrt1 Galnt3 Fut4 Ugt3a1 Ugt1a8
Pigq B4galnt3 Rxylt1 Plod3 St3gal5 St8sia1 B3gnt2 Ugt1a6a St3gal3 St6galnac1 Gys1 Pofut2 Pomt2 Chpf2 ENSRNOG00000065137 Fut9 Galnt7 B3gnt9 Has2 Alg1 Pygm Galnt15 Pofut4 Gba1 St8sia2
Parp1 Ankrd66 St8sia3 Fut2 Hprt1 Ugt2b Art3 St6gal1 Mtap St8sia5 Tmtc3 Ugt2b34 B3gat3 Upp2 St6galnac5 Pigp Ugt1a1 Ugt1a2 Dpm2 Neurl4 Alg6 Galnt11 Mgat1 Tmem260 Galnt6
St8sia6 Abo Art1 Sirt4 Gba2 C3h20orf173 A4galt Alg13 Colgalt2 Tmtc2 Dpy19l4 Alg5 Galnt10 Hexa Stt3a Dpm1 Pigv Sirt2 Mgat4c Csgalnact1 Qng1 B3gnt4 B4gat1 Abo3 Alg3
Ugt2b34l1 Galnt18 Ugt2b7 Qprt B4galnt2 Arf4 Tmtc1 B4galnt4 A4gnt B3gnt7 Galnt4 Pofut3 Pomt1 St6gal2 Poglut2
